regulation of synapse assembly
Rattus norvegicus, Gene Ontology annotations

Any process that modulates the frequency, rate or extent of synapse assembly, the aggregation, arrangement and bonding together of a set of components to form a synapse.

Identifier: GO:0051963
Synonyms: regulation of synapse biogenesis; regulation of synaptogenesis
Parent terms: is a regulation of synapse organization; is a regulation of cell junction assembly
Regulates: regulates synapse assembly
Child terms with annotated genes: regulation of synaptic assembly at neuromuscular junction (9); negative regulation of synapse assembly (15); positive regulation of synapse assembly (60); regulation of postsynapse assembly (63); regulation of excitatory synapse assembly (26); regulation of presynapse assembly (35); regulation of inhibitory synapse assembly (5)
Aspect: biological process
Evidence codes: IBA biological aspect of ancestor; IDA direct assay; IEA electronic annotation; IEP expression pattern; IMP mutant phenotype; ISO sequence orthology

Genes annotated directly (17):
- Srpx2 (sushi-repeat-containing protein, X-linked 2): involved in, IDA (occurs in glutamatergic synapse; occurs in cerebral cortex) PMID:24179158; IMP (occurs in glutamatergic synapse; occurs in cerebral cortex) PMID:24179158
- Elavl2 (ELAV like RNA binding protein 2): involved in, IDA (occurs in cerebellar granule cell to Purkinje cell synapse) PMID:24991957; IMP (occurs in cerebellar granule cell to Purkinje cell synapse) PMID:24991957
- Ppp1r9a (protein phosphatase 1, regulatory subunit 9A): involved in, IMP PMID:15473970
- Snap25 (synaptosome associated protein 25): involved in, IEP PMID:15478103
- Negr1 (neuronal growth regulator 1): involved in, IMP PMID:18602091; IBA
- Chd4 (chromodomain helicase DNA binding protein 4): involved in, IDA (occurs in cerebellar granule cell to Purkinje cell synapse) PMID:24991957; IMP (occurs in cerebellar granule cell to Purkinje cell synapse) PMID:24991957
- Exoc7 (exocyst complex component 7): involved in, IDA (occurs in hippocampal formation) PMID:30374940; IMP (occurs in hippocampal formation) PMID:30374940
- Ghsr (growth hormone secretagogue receptor): acts upstream of or within, ISO
- Chrnb2 (cholinergic receptor nicotinic beta 2 subunit): acts upstream of or within, ISO
- Pdlim5 (PDZ and LIM domain 5): involved in, IDA PMID:19900557
- Grin1 (glutamate ionotropic receptor NMDA type subunit 1): acts upstream of or within, ISO
- Sdc2 (syndecan 2): involved in, IDA (occurs in glutamatergic synapse; occurs in hippocampal formation) PMID:17548511; IMP (occurs in glutamatergic synapse; occurs in hippocampal formation) PMID:17548511; IBA
- Dnm3 (dynamin 3): involved in, IDA PMID:15741233
- Grid2 (glutamate ionotropic receptor delta type subunit 2): involved in, IEA
- Nrg2 (neuregulin 2): involved in, IDA (occurs in GABA-ergic synapse; occurs in hippocampal formation) PMID:26674872; IMP (occurs in GABA-ergic synapse; occurs in hippocampal formation) PMID:26674872
- Nectin1 (nectin cell adhesion molecule 1): involved in, IMP PMID:11827984
- Srgap2 (SLIT-ROBO Rho GTPase activating protein 2): involved in, IBA; IEA; ISO

Genes annotated directly: involved in, IEA; ISO (5):
Sema4d, Rab17, Ephb2, Setd5, Icam5

Genes annotated directly: involved in, ISO (13):
- Clstn3 (calsyntenin 3)
- Crtac1 (cartilage acidic protein 1)
- Ctnnb1 (catenin beta 1)
- L1cam (L1 cell adhesion molecule)
- Lrrtm4 (leucine rich repeat transmembrane neuronal 4)
- Mef2c (myocyte enhancer factor 2C)
- Ntn1 (netrin 1)
- Ogt (O-linked N-acetylglucosamine (GlcNAc) transferase)
- Podxl (podocalyxin-like)
- Rap2a (RAP2A, member of RAS oncogene family)
- Rtn4r (reticulon 4 receptor)
- Srcin1 (SRC kinase signaling inhibitor 1)
- Vldlr (very low density lipoprotein receptor)

Genes annotated directly: involved in, IBA (6):
Arhgap4, Ccdc141, Lsamp, Ntm, Opcml, Srgap1

Further genes annotated to more specific terms (161):
Dlg4, Ephb1, Ephb3, Epha7, Dclk1, Lzts3, Stau2, Bdnf, Caskin1, Slit2, Vstm5, Efna5, Slitrk1, Elmo1, Arhgap33, Dock4, Ptpn13, Senp1, Asic2, Numbl, Fzd1, Efnb3, Cc2d1a, Lrfn4, Lrrc4b,
Sigmar1, Nlgn2, Cript, Arhgef15, Ptk2b, Arf6, Map1b, Oxtr, Mdga1, Crmp1, Htr4, Lrtm2, Afdn, Ntrk3, Lrfn5, App, Pik3r1, Lhfpl4, Iqgap1, Prickle2, Il1rap, Il1rapl1, Numb, Lin7c, Oxt,
Gpc4, Nrxn2, Musk, Lrfn1, Ube3b, Lats1, Wnt5a, Psd, Iqsec2, Dcx, Chmp2a, Lrfn3, Zdhhc8, Flrt2, Lzts1, Gsk3b, Cux2, Lrrtm1, Farp1, Nedd8, Clstn1, Sipa1l1, Lrrtm3, Lrrtm2, Samd4a,
Mdga2, Ube2m, Slitrk5, Lrrn1, Arhgap12, Nrxn1, Dpysl2, Actr3, Tlr2, Rtn4, Ppp1r9b, Slit1, Clstn2, Syndig1, Slc12a5, Snca, Nckipsd, Pum2, Nrg1, Ptpn1, Mark1, Vps35, S1pr2, Slitrk2, Wnt7a,
Adgrl1, Rac1, Rac3, Cpeb3, Prickle1, Lrrn3, Lin7a, Carmil3, St8sia2, Agrn, Iqsec1, Ptprs, Ptk2, Nae1, Ghrl, Srgap3, Usp9x, Rhoa, Lrtm1, Dkk1, Fgfr1, Sema4c, Trim47, Dock10, Cbln1,
Adnp, Pcdh7, Six1, Nlgn3, Ptprd, Igsf11, Palm, Slitrk6, Gna13, Thbs2, Neurl1, Slitrk4, Six4, Cyfip2, Ntng2, Colq, Lin7b, Rhog, Slitrk3, Eef2k, Sema4a, Asic1, Robo1, Eif4g1, Lrp4,
Nlgn1, Cbln2, Ube2v2, Nectin3, Gprasp3, Il1rapl2, Fam107a, Dlg5, Dock1, Wnt3a, Prkca
